Organism: Homo sapiens
Source: Harmonizome dataset TISSUES Text-mining Tissue Protein Expression Evidence Scores
Set type: tissue
Association: protein-tissue associations from automated text-mining of biomedical literature
Measurement: association by text-mining

Genes (412):
NOTCH1 BCR TP53 CDC14C SLC25A19 PIP CDKN2A CASK SRY ZHX2 CASKIN2 KRT7 PDE5A CD34 EGFR B4GALT7 SPRR2G HIF3A KSR1 COL17A1 SHOC2 TSC22D2 KRT20 MIB1 LIN7B
PGR NRBP1 ENO2 EWSR1 FZD1 IFI30 MED13 AR APOLD1 GP5 LPP ESR1 MFHAS1 CASKIN1 S100A7A KLK3 UPK3A COG3 CDC14B VPS52 LIN9 CYP21A2 MED6 ERBB2 EML5
ARMC3 CD68 FBXL2 PDLIM1 AXIN1 DSCC1 LIN54 B3GALT6 PDE11A EVX2 DDX52 RBBP4 IVL ZFY B3GAT3 CLEC2A NPB SIN3B CBL KRT5 MTA1 SRD5A2 NPS MLANA LDB1
SNRPD1 FOXM1 B4GALT5 ANAPC4 PTER CD44 WRNIP1 MAMLD1 NME1-NME2 FCGR1BP PDE6A GNRH1 MED23 ABCC8 MECOM ECM1 CHGA ALX3 MYB KLF10 RB1 VCX KANK1 CALD1 VCX2
CALCA CLASP2 NBEA VCX3B ADAR FHL1 HBA2 APBA1 VCX3A NR4A3 ACP3 MDM2 NME2 IFNA2 CFP HRAS PDE6C CHD4 PDE1A ACKR5 BMP2K UBN1 HBA1 HMGA2 MYBL2
SCN10A EP400 AGK MB CD4 CIC NAT10 ARL2 UBP1 VWF FOS FHIT ALPP SRC NAA15 CDK4 NOS3 TRIM15 TRIM10 MYOG FANCD2 KRT8 TRRAP TTL CPZ
GUK1 KDM5A RBPJ KRT4 XYLT2 CD6 RBBP9 KAT5 TRIM26 NUDC PCNA TNKS2 CTNNB1 NELL2 BCS1L FEZF1 CHPF MNX1 MTA2 HDX TNKS ALPG ALPL PLAG1 FGF1
FXYD1 PTPA LRAT INS GRB2 WDHD1 POMC NCK1 SLC18A3 SRL NRG3 SON SHC2 MORF4 PDE1B CYP11B1 VANGL1 EML1 AKT1 THEM5 PDE6B KDM5C SLC5A7 CCND1 SETDB1
PRKCZ LEMD3 UST PROS1 HOXD4 KIF1A OGA NF1 GP6 HSPA9 ZNF135 KRT10 SYP CD99 KRT6A F8 PPP2CA DEFB103A MKKS SS18 XYLT1 APEX1 PER1 ANLN TPD52
CDC27 CCL7 TAC1 ALX4 OLFM4 CD79A PDPN ACOT13 PALS1 KIF1B NRXN1 THEM4 NDUFS2 HES1 KRAS EEF1A2 DEFB103B ANKRD11 CENPF TRIM24 PROX1 OR10K1 RNF31 ACHE KIT
PRKN MCM3 ATAD2 MYDGF FEZF2 SHC4 RBL2 NPR1 GUCY2C HOXD13 PRKG1 FGF10 PDE4A HMOX2 MSX1 NLRP12 NF2 VIP EHMT1 KCNMA1 KCNN3 ROCK2 BMP4 PDE10A NPY
ADNP SULT2A1 PDE3A DECR1 ANGPT1 NOS1 CSN3 FGF8 CTH RBMS1 EDN1 CDIPT PDE2A SOD2 SMARCAD1 PDE1C ZNF484 ADRA1A PDE9A SERPINB6 SERPINA4 EN2 ANGPT2 ROCK1P1 ADRA1D
CNN1 ARHGEF12 CLEC4D ROCK1 ADRA1B P2RX1 DDIT4 CBS KNG1 NDUFB9 EDNRA MAS1 CDX2 SPRY2 PDE4B AMH TBXA2R GCNT2 PDE4C DPF2 PDE8A GJA1 DLX1 PDXK SIRPA
PDE4D EDNRB KLK1 SLC6A7 SELENOF NOTCH2NLA NOTCH2 DLK1 HSD3B1 NMT1 UGT8 CHRM2 MAFB SEM1 MYOCD ADH5 WNT16 OR4F29 KCNB2 IGFBP6 ARHGDIA OXTR ADRA2A ADA SIRT1
RAET1E NRTN SMAD2 PPP1R12A ADCY2 SPRY1 FLT1 CDH5 KLHL27 P2RX2 SHBG HRC TGFB1 TH ABCC5 AFP CAV1 PDE7A UTS2 ADGRL4 CAV3 RYR1 G6PC1 VEGFA MRPL58
CAVIN1 COMP ACE CD82 NCS1 ARHGEF1 MYL3 TRPM4 PTN GAPDH PAX2 FOXL2 LAX1 GDF5 DNTT ADRA2C CYS1 SPP1 DDAH1 HRH1 CAT IFNB1 ANXA1 SMO GDA
KMT2A MC4R SLC17A7 APOE PGAM2 TRPV1 LHX4 PGAM1 NRAS SHH SKI IGF1

Set: external female genital organ
The external genitalia of the female, comprising the pudendum femininum, clitoris, and urethra. (BRENDA Tissue and Enzyme Source Ontology, BTO_0003100)
